Organism: Homo sapiens
Source: Rat Genome Database disease ontology annotations
Evidence codes: IAGP association of genotype and phenotype

Genes annotated directly (1):
- WFDC2 (WAP four-disulfide core domain 2): IAGP from ClinVar; IAGP from OMIM; IAGP from ClinVar PMID:25741868

Disease: bronchiectasis and nasal polyposis
A respiratory system disease characterized by bronchiectasis, chronic infection of the airways, pronounced chronic rhinosinusitis, and nasal polyposis that has material basis in homozygous or compound heterozygous mutation in the WFDC2 gene on chromosome 20q13.
Identifier: DOID:0070851
Synonyms: BENP
Parent terms: is a autosomal recessive disease; is a Nasal Polyps; is a bronchiectasis
